# adrenal cortex formation

Organism: Macaca mulatta
Source: Gene Ontology annotations
Aspect: biological process
Evidence codes: IEA electronic annotation

The process that gives rise to the adrenal cortex. This process pertains to the initial formation of a structure from unspecified parts. The adrenogonadal primordium from which the adrenal cortex is formed derives from a condensation of coelomic epithelial cells (the urogenital ridge; the same structure from which gonads and kidney also originate).

Genes annotated directly (1):
- CITED2 (Cbp/p300 interacting transactivator with Glu/Asp rich carboxy-terminal domain 2): involved in, IEA

Identifier: GO:0035802
Synonyms: adrenal gland cortex formation
Parent terms: is a anatomical structure formation involved in morphogenesis; part of adrenal cortex development
